# lactate dehydrogenase activity

Organism: Mus musculus
Source: Gene Ontology annotations
Aspect: molecular function
Evidence codes: IEA electronic annotation; IMP mutant phenotype; ISO sequence orthology

Catalysis of the reaction: lactate + NAD+ = H+ + NADH + pyruvate.

Genes annotated directly (3):
- Ldha (lactate dehydrogenase A): enables, IMP (occurs in erythrocyte) PMID:8224816; IMP (occurs in liver) PMID:8224816; IMP (occurs in spleen) PMID:8224816; ISO
- Ldhb (lactate dehydrogenase B): enables, ISO; IEA
- Ldhd (lactate dehydrogenase D): enables, IEA; ISO

Further genes annotated to more specific terms (3):
Ldhal6b, Ldhc, Uevld

Identifier: GO:0004457
Parent terms: is a oxidoreductase activity, acting on CH-OH group of donors
Child terms with annotated genes: D-lactate dehydrogenase activity (1); L-lactate dehydrogenase activity (5)
